cellular response to nutrient levels
Homo sapiens, Harmonizome dataset GO Biological Process Annotations 2023

Any process that results in a change in state or activity of a cell (in terms of movement, secretion, enzyme production, gene expression, etc.) as a result of a stimulus reflecting the presence, absence, or concentration of nutrients. (Gene Ontology, GO_0031669)

Link: http://amigo.geneontology.org/amigo/term/GO_0031669
Set type: biological process
Association: gene-biological process associations from curated gene annotations
Measurement: association by literature curation

Genes (79):
- AKR1C3 (aldo-keto reductase family 1 member C3)
- ALB (albumin)
- ATG14 (autophagy related 14)
- ATG7 (autophagy related 7)
- BMPR2 (bone morphogenetic protein receptor type 2)
- CARTPT (CART prepropeptide)
- CD68 (CD68 molecule)
- CDKN2B (cyclin dependent kinase inhibitor 2B)
- CLEC16A (C-type lectin domain containing 16A)
- CREBBP (CREB binding lysine acetyltransferase)
- EHMT2 (euchromatic histone lysine methyltransferase 2)
- EIF4G1 (eukaryotic translation initiation factor 4 gamma 1)
- ELAPOR1 (endosome-lysosome associated apoptosis and autophagy regulator 1)
- FADS1 (fatty acid desaturase 1)
- FAM107A (family with sequence similarity 107 member A)
- FLCN (folliculin)
- FNIP1 (folliculin interacting protein 1)
- FOXO1 (forkhead box O1)
- GAS2L1 (growth arrest specific 2 like 1)
- GCGR (glucagon receptor)
- HSPA8 (heat shock protein family A (Hsp70) member 8)
- INHBB (inhibin subunit beta B)
- JMY (junction mediating and regulatory protein, p53 cofactor)
- KCNB1 (potassium voltage-gated channel subfamily B member 1)
- KLF10 (KLF transcription factor 10)
- LAMP2 (lysosome associated membrane protein 2)
- LCP1 (lymphocyte cytosolic protein 1)
- LRRK2 (leucine rich repeat kinase 2)
- MAP1LC3A (microtubule associated protein 1 light chain 3 alpha)
- MAP1LC3B (microtubule associated protein 1 light chain 3 beta)
- MAP1LC3C (microtubule associated protein 1 light chain 3 gamma)
- MAPKAP1 (MAPK associated protein 1)
- MFSD2A (MFSD2 lysolipid transporter A, lysophospholipid)
- MLST8 (MTOR associated protein MLST8)
- MTOR (mechanistic target of rapamycin kinase)
- NUPR2 (nuclear protein 2, transcriptional regulator)
- OTUD3 (OTU deubiquitinase 3)
- PCSK9 (proprotein convertase subtilisin/kexin type 9)
- PDK2 (pyruvate dehydrogenase kinase 2)
- PDK4 (pyruvate dehydrogenase kinase 4)
- PPARA (peroxisome proliferator activated receptor alpha)
- PPARD (peroxisome proliferator activated receptor delta)
- PRKAA1 (protein kinase AMP-activated catalytic subunit alpha 1)
- PRKAA2 (protein kinase AMP-activated catalytic subunit alpha 2)
- PRKAB1 (protein kinase AMP-activated non-catalytic subunit beta 1)
- PRKAB2 (protein kinase AMP-activated non-catalytic subunit beta 2)
- PRKAG1 (protein kinase AMP-activated non-catalytic subunit gamma 1)
- PRKAG2 (protein kinase AMP-activated non-catalytic subunit gamma 2)
- PRKAG3 (protein kinase AMP-activated non-catalytic subunit gamma 3)
- PRR5 (proline rich 5)
- RALB (RAS like proto-oncogene B)
- RICTOR (RPTOR independent companion of MTOR complex 2)
- RIPOR1 (RHO family interacting cell polarization regulator 1)
- RPTOR (regulatory associated protein of MTOR complex 1)
- RRAGA (Ras related GTP binding A)
- RRAGB (Ras related GTP binding B)
- RRAGC (Ras related GTP binding C)
- RRAGD (Ras related GTP binding D)
- SFRP1 (secreted frizzled related protein 1)
- SIRT1 (sirtuin 1)
- SREBF1 (sterol regulatory element binding transcription factor 1)
- SREBF2 (sterol regulatory element binding transcription factor 2)
- STK24 (serine/threonine kinase 24)
- STK26 (serine/threonine kinase 26)
- TFEB (transcription factor EB)
- TSC1 (TSC complex subunit 1)
- TTC5 (tetratricopeptide repeat domain 5)
- UCN3 (urocortin 3)
- ULK1 (unc-51 like autophagy activating kinase 1)
- USP33 (ubiquitin specific peptidase 33)
- UTS2 (urotensin 2)
- VPS41 (VPS41 subunit of HOPS complex)
- WDR45 (WD repeat domain 45)
- WDR45B (WD repeat domain 45B)
- WIPI1 (WD repeat domain, phosphoinositide interacting 1)
- WIPI2 (WD repeat domain, phosphoinositide interacting 2)
- WRN (WRN RecQ like helicase)
- XBP1 (X-box binding protein 1)
- ZFYVE1 (zinc finger FYVE-type containing 1)
